Organism: Schizosaccharomyces pombe
Source: PomBase single-locus phenotype annotations

Genes whose perturbation gives this phenotype (65):
- tra1 (SAGA complex, phosphatidylinositol pseudokinase subunit Tra1): tra1delta (deletion, cell growth assay) PMID:21642955
- SPOM_SPAC19B12.07C (zinc finger protein): SPAC19B12.07cdelta (deletion, cell viability assay) PMID:34984977
- SPOM_SPNCRNA.603 (ncRNA): SPNCRNA.603delta (deletion, cell viability assay) PMID:34984977
- ump1 (proteasome maturation factor Ump1): ump1-ts (partial_amino_acid_deletion, Not assayed or wild type, cell growth assay) PMID:39473973; ump1delta (deletion, cell growth assay) PMID:39473973
- SPNCRNA.5296: SPNCRNA.5296delta (deletion, cell viability assay) PMID:34984977
- wdr44 (WD repeat-containing protein): wdr44delta (deletion, cell growth assay) PMID:34984977
- SPOM_SPAC1705.02 (uncharacterized protein): SPAC1705.02delta (deletion, cell viability assay) PMID:34984977
- aal1 (ncRNA): aal1+ (wild_type, Overexpression, cell growth assay) PMID:34984977
- cpp1 (protein farnesyltransferase beta subunit Cpp1): cpp1delta (deletion, cell growth assay) PMID:10617635
- sgf11 (SAGA complex deubiquitinating submodule subunit Sgf11): sgf11delta (deletion, cell growth assay) PMID:21642955
- kgd1 (alpha-ketoglutarate dehydrogenase): kgd1delta (deletion, cell growth assay) PMID:34984977
- pek1 (MAP kinase kinase Pek1): pek1delta (deletion, cell growth assay) PMID:34984977
- cut20 (anaphase-promoting complex platform subcomplex scaffold WD repeat subunit Apc4/Cut20): cut20-100 (unknown, Not assayed or wild type, microscopy) PMID:10526233
- tsc2 (Rheb GAP, tuberin Tsc2): tsc2delta (deletion, cell growth assay) PMID:16262791
- SPNCRNA.5041: SPNCRNA.5041delta (deletion, cell growth assay) PMID:34984977
- mef2 (mitochondrial translation elongation factor G): gfm2delta (deletion, cell growth assay) PMID:34984977
- plb1 (lysophospholipase 1): plb1delta (deletion, cell growth assay) PMID:34984977
- rho2 (Rho family GTPase Rho2): rho2delta (deletion, cell growth assay) PMID:34984977
- tif308 (translation initiation factor eIF3h (p40)): tif308delta (deletion, cell growth assay) PMID:34984977
- spt7 (SAGA complex bromodomain subunit Spt7): spt7delta (deletion, cell growth assay) PMID:21642955
- SPOM_SPNCRNA.993 (ncRNA): SPNCRNA.993delta (deletion, cell viability assay) PMID:34984977
- SPOM_SPNCRNA.941 (ncRNA): SPNCRNA.236delta145-922 (partial_nucleotide_deletion, cell growth assay) PMID:34984977
- pfl8 (glycoprotein): pfl8delta (deletion, cell growth assay) PMID:34984977
- dfg502 (mannan endo-1,6-alpha-mannosidase): dfg502delta (deletion, cell viability assay) PMID:34984977
- SPOM_SPAC11E3.12 (uncharacterized protein): SPAC11E3.12delta (deletion, cell viability assay) PMID:34984977
- ngg1 (SAGA complex subunit Ngg1/Ada3): ngg1delta (deletion, cell growth assay) PMID:21642955
- ppr4 (translation regulator Ppr4): ppr4delta (deletion, cell growth assay) PMID:34984977
- cps3 (zinc finger protein Cps3): cps3delta (deletion, cell growth assay) PMID:34984977
- dri1 (RNA-binding protein involved in heterochromatin assembly Dri1): dri1delta (deletion, cell growth assay) PMID:34984977
- erm1 (metallopeptidase 1): erm1delta (deletion, cell growth assay) PMID:34984977
- ada2 (SAGA complex subunit Ada2): ada2delta (deletion, cell growth assay) PMID:21642955
- SPOM_SPNCRNA.335 (ncRNA): SPNCRNA.335+ (wild_type, Overexpression, cell growth assay) PMID:34984977
- moe1 (translation initiation factor eIF3d): moe1delta (deletion, cell growth assay) PMID:34984977; moe1delta (deletion, cell growth assay) PMID:12553909
- pib2 (zf-FYVE type zinc finger protein and glutamine sensor Pib2): pib2delta (deletion, cell growth assay) PMID:34984977; pib2delta (deletion, cell viability assay) PMID:34984977
- cqd1 (ABC1 kinase family protein): cqd1delta (deletion, cell growth assay) PMID:34984977
- rpt2 (proteasome regulatory particle base subunit RPT2): mts2-1 (unknown, cell growth assay) PMID:21324894
- SPOM_SPNCRNA.989 (ncRNA): SPNCRNA.989delta (deletion, cell viability assay) PMID:34984977
- php5 (CCAAT-binding factor complex histone fold subunit Php5): php5delta (deletion, cell growth assay) PMID:34984977
- hfi1 (SAGA complex subunit Hfi1/Ada1): hfi1delta (deletion, cell growth assay) PMID:21642955
- SPOM_SPAC3H1.08C (uncharacterized protein): SPAC3H1.08cdelta (deletion, cell growth assay) PMID:34984977
- rrf1 (translation termination factor Rrf1): rrf1delta (deletion, cell growth assay) PMID:34984977
- gcn5 (SAGA complex histone acetyltransferase catalytic subunit Gcn5): gcn5delta (deletion, cell growth assay) PMID:21642955
- sck2 (serine/threonine protein kinase S6K family Sck2): sck2delta (deletion, cell viability assay) PMID:34984977
- clg1 (cyclin Clg1): clg1delta (deletion, cell growth assay) PMID:34984977
- sus1 (SAGA complex deubiquitinating submodule subunit, TREX complex subunit Sus1): sus1delta (deletion, cell growth assay) PMID:21642955
- ubp8 (SAGA complex ubiquitin Ubp8): ubp8delta (deletion, cell growth assay) PMID:21642955
- dss1 (proteasome regulatory particle lid subunit Dss1): dss1delta (deletion, cell growth assay) PMID:25306921; dss1delta (deletion, cell growth assay) PMID:16149916; rpn15-UBS-I&II (amino_acid_mutation, Not assayed or wild type, cell growth assay) PMID:25306921
- SPOM_SPNCRNA.1670 (ncRNA): SPNCRNA.1670delta (deletion, cell growth assay) PMID:34984977
- gtr1 (Gtr1/RagA G protein Gtr1): gtr1delta (deletion, cell growth assay) PMID:23934889
- int6 (translation initiation factor): int6delta (deletion, cell growth assay) PMID:34984977; int6delta (deletion, cell growth assay) PMID:12553909
- mrpl39 (mitochondrial ribosomal protein subunit bL33m): mrpl39delta (deletion, cell growth assay) PMID:34984977
- sdh1 (succinate dehydrogenase Sdh1): sdh1delta (deletion, cell growth assay) PMID:34984977
- gtr2 (RagC/D GTPase Gtr2): gtr2delta (deletion, cell growth assay) PMID:23934889
- SPOM_SPAP27G11.12 (uncharacterized protein): hid3delta (deletion, cell viability assay) PMID:34984977
- spt3 (SAGA complex subunit Spt3): spt3delta (deletion, cell growth assay) PMID:21642955
- pub1 (HECT-type ubiquitin-protein ligase E3 Pub1): pub1-82 (unknown, Not assayed or wild type, cell growth assay) PMID:23813957; pub1delta (deletion, cell growth assay) PMID:23813957; pub1delta (deletion, cell growth assay) PMID:29199950
- SPOM_SPNCRNA.1234 (ncRNA): SPNCRNA.1234delta (deletion, cell growth assay) PMID:34984977
- pka1 (cAMP-dependent protein kinase catalytic subunit Pka1): pka1delta (deletion, cell growth assay) PMID:34984977
- spt20 (SAGA complex subunit Spt20): spt20delta (deletion, cell growth assay) PMID:21642955
- spt8 (SAGA complex subunit Spt8): spt8delta (deletion, cell growth assay) PMID:21642955
- sgf73 (SAGA complex deubiquitinating submodule subunit Sgf73): sgf73delta (deletion, cell growth assay) PMID:21642955
- tor1 (TORC2 serine/threonine protein kinase Tor1): tor1delta (deletion, cell growth assay) PMID:17179073; tor1delta (deletion, cell growth assay) PMID:19620394
- SPOM_SPNCRNA.311 (ncRNA): SPNCRNA.311delta (deletion, cell viability assay) PMID:34984977
- sgf29 (SAGA complex subunit Sgf29): sgf29delta (deletion, cell growth assay) PMID:21642955
- any1 (arrestin-related substrate adaptor Any1): any1-66 (unknown, Not assayed or wild type, cell growth assay) PMID:23813957; any1-K263R (amino_acid_mutation, Not assayed or wild type, cell growth assay) PMID:24876389; any1delta (deletion, cell growth assay) PMID:23813957; 5 more

Phenotype: sensitive to canavanine
A phenotype observed in the vegetative growth phase of the life cycle in which cells show increased sensitivity to canavanine. Cells stop growing (and may die) at a concentration of canavanine that allows wild type cells to grow.
Identifier: FYPO:0000099
Synonyms: hypersensitive to canavanine; sensitive to canavanine during vegetative growth
Parent terms: is a increased sensitivity to chemical during vegetative growth
